GO term: ATP diphosphatase activity
Species: Macaca mulatta
Database: Gene Ontology annotations
Description: Catalysis of the reaction: ATP + H2O = AMP + H+ + diphosphate.
Identifier: GO:0047693
Synonyms: adenosine triphosphate pyrophosphatase activity; ATP diphosphohydrolase (diphosphate-forming); ATP pyrophosphatase activity
Parent terms: is a nucleoside triphosphate diphosphatase activity
Aspect: molecular function
Evidence codes: IEA electronic annotation

Genes annotated directly (3):
- NUDT1 (nudix hydrolase 1): enables, IEA
- ENPP3 (ectonucleotide pyrophosphatase/phosphodiesterase 3): enables, IEA
- ENPP1 (ectonucleotide pyrophosphatase/phosphodiesterase 1): enables, IEA
